# N-acetylglucosamine kinase activity

Organism: Xenopus tropicalis
Source: Gene Ontology annotations
Aspect: molecular function
Evidence codes: IBA biological aspect of ancestor; IEA electronic annotation

Catalysis of the reaction: N-acetyl-D-glucosamine + ATP = N-acetyl-D-glucosamine 6-phosphate + ADP + H+.

Genes annotated directly (1):
- nagk (N-acetylglucosamine kinase): enables, IEA; IBA

Identifier: GO:0045127
Parent terms: is a carbohydrate kinase activity
